# abnormal maxillary-premaxillary suture morphology

Organism: Mus musculus
Source: Mouse Genome Informatics, Mammalian Phenotype annotations of single-gene genotypes

any structural anomaly of the line of union of the two portions of the maxilla (pre- and postmaxilla)

Genes whose perturbation gives this phenotype (4):
- E330023G01Rik (RIKEN cDNA E330023G01 gene): E330023G01Rik<Tn(pb-Act-RFP)1.1Zhu>/E330023G01Rik<Tn(pb-Act-RFP)1.1Zhu> PMID:24565867
- Frem1 (Fras1 related extracellular matrix protein 1): Frem1<bat>/Frem1<bat> PMID:21931569
- Fgfr1 (fibroblast growth factor receptor 1): Fgfr1<tm2.1Cxd>/Fgfr1<+> PMID:21538817
- Far (first arch): Far/Far PMID:7440954

Identifier: MP:0014051
Synonyms: abnormal incisive suture morphology; abnormal premaxillary suture morphology
Parent terms: is a abnormal facial suture morphology
